Gene set: PMC3405863 F5
Species: Homo sapiens
Database: Enrichr library PFOCR Pathways 2023
Study: PMC3405863
Set type: genes read from a pathway figure of a published paper
Resource: https://pfocr.wikipathways.org/

Genes (15):
- DLL1 (delta like canonical Notch ligand 1)
- HES7 (hes family bHLH transcription factor 7)
- HES5 (hes family bHLH transcription factor 5)
- DKK1 (dickkopf Wnt signaling pathway inhibitor 1)
- APC (APC regulator of Wnt signaling pathway)
- NRARP (NOTCH regulated ankyrin repeat protein)
- HEY1 (hes related family bHLH transcription factor with YRPW motif 1)
- LFNG (LFNG O-fucosylpeptide 3-beta-N-acetylglucosaminyltransferase)
- FGF8 (fibroblast growth factor 8)
- GRB2 (growth factor receptor bound protein 2)
- HES1 (hes family bHLH transcription factor 1)
- LRP6 (LDL receptor related protein 6)
- DUSP6 (dual specificity phosphatase 6)
- FRS2 (fibroblast growth factor receptor substrate 2)
- NOTCH1 (notch receptor 1)
